Disease: male infertility due to acephalic spermatozoa
Species: Xenopus tropicalis
Database: Alliance of Genome Resources disease annotations
Description: A spermatogenic failure characterized by male infertility caused by a majority of spermatozoa lacking heads.
Identifier: DOID:0112311
Synonyms: acephalic spermatozoa syndrome
Parent terms: is a spermatogenic failure
Child terms with annotated genes: spermatogenic failure 21 (1); spermatogenic failure 16 (1); spermatogenic failure 31 (2); spermatogenic failure 26 (1)
Evidence codes: IEA electronic annotation

Associated genes (1):
- ccdc163 (CCDC163 homolog): implicated via orthology, IEA based on Ccdc159 (Mmu)

Further genes annotated to more specific terms (5):
brdt LOC100495973 pmfbp1 tsga10 XB5868338
